Organism: Homo sapiens
Source: Harmonizome dataset GO Biological Process Annotations 2023
Set type: biological process
Association: gene-biological process associations from curated gene annotations
Measurement: association by literature curation

Genes (27):
AIF1 ALKBH4 ARHGAP12 ARHGAP25 AURKB BIN2 CD36 CDC42 DOCK1 ELMO1 FCGR2B GSN GULP1 HAVCR1 ITGAM ITGB2 MARCO MSR1 MYH9 RHOA SH3BP1 SNX18 SNX33 SNX9 SPIRE1
SPIRE2 VAMP7

Gene list: plasma membrane invagination
Link: http://amigo.geneontology.org/amigo/term/GO_0099024
